GO term: calcium:sodium antiporter activity involved in regulation of cardiac muscle cell membrane potential
Species: Macaca mulatta
Database: Gene Ontology annotations
Description: Enables the transfer of a solute or solutes from one side of a membrane to the other according to the reaction: Ca2+(in) + Na+(out) = Ca2+(out) + Na+(in), which contributes to regulating the membrane potential of a cardiac muscle cell.
Identifier: GO:0086038
Parent terms: is a calcium:sodium antiporter activity
Aspect: molecular function
Evidence codes: IEA electronic annotation

Genes annotated directly (1):
- SLC8B1 (solute carrier family 8 member B1): enables, IEA
